Organism: Homo sapiens
Source: Enrichr library Enrichr Users Contributed Lists 2020
Set type: gene lists contributed by users
Resource: https://maayanlab.cloud/Enrichr

Genes (107):
- ACACB (acetyl-CoA carboxylase beta)
- ADH1A (alcohol dehydrogenase 1A (class I), alpha polypeptide)
- ADH1B (alcohol dehydrogenase 1B (class I), beta polypeptide)
- ADH1C (alcohol dehydrogenase 1C (class I), gamma polypeptide)
- ADIPOQ (adiponectin, C1Q and collagen domain containing)
- ALDH1A1 (aldehyde dehydrogenase 1 family member A1)
- ALDH1L1 (aldehyde dehydrogenase 1 family member L1)
- ALDH2 (aldehyde dehydrogenase 2 family member)
- AOC3 (amine oxidase copper containing 3)
- APOD (apolipoprotein D)
- ASPM (assembly factor for spindle microtubules)
- ASS1 (argininosuccinate synthase 1)
- ATP1A2 (ATPase Na+/K+ transporting subunit alpha 2)
- AZGP1 (alpha-2-glycoprotein 1, zinc-binding)
- BUB1B (BUB1 mitotic checkpoint serine/threonine kinase B)
- C6 (complement C6)
- C7 (complement C7)
- CCDC69 (coiled-coil domain containing 69)
- CCL2 (C-C motif chemokine ligand 2)
- CCNB1 (cyclin B1)
- CCNB2 (cyclin B2)
- CDC20 (cell division cycle 20)
- CDC7 (cell division cycle 7)
- CDKN1C (cyclin dependent kinase inhibitor 1C)
- CDKN3 (cyclin dependent kinase inhibitor 3)
- CEBPA (CCAAT enhancer binding protein alpha)
- CENPU (centromere protein U)
- CEP55 (centrosomal protein 55)
- CKAP2 (cytoskeleton associated protein 2)
- CKS2 (CDC28 protein kinase regulatory subunit 2)
- CLDN5 (claudin 5)
- COL1A1 (collagen type I alpha 1 chain)
- COL1A2 (collagen type I alpha 2 chain)
- COL5A1 (collagen type V alpha 1 chain)
- COL5A2 (collagen type V alpha 2 chain)
- COQ8A (coenzyme Q8A)
- CYB5A (cytochrome b5 type A)
- DLGAP5 (DLG associated protein 5)
- DTL (denticleless E3 ubiquitin protein ligase adapter)
- ECHDC3 (enoyl-CoA hydratase domain containing 3)
- EMP1 (epithelial membrane protein 1)
- EPHX1 (epoxide hydrolase 1)
- FAM107A (family with sequence similarity 107 member A)
- FN1 (fibronectin 1)
- FXYD1 (FXYD domain containing ion transport regulator 1)
- GINS1 (GINS complex subunit 1)
- GPD1 (glycerol-3-phosphate dehydrogenase 1)
- GPSM2 (G protein signaling modulator 2)
- GPX3 (glutathione peroxidase 3)
- HBB (hemoglobin subunit beta)
- HBD (hemoglobin subunit delta)
- HELLS (helicase, lymphoid specific)
- HMMR (hyaluronan mediated motility receptor)
- HSPB7 (heat shock protein family B (small) member 7)
- ITGA7 (integrin subunit alpha 7)
- KIF20A (kinesin family member 20A)
- KIF4A (kinesin family member 4A)
- KIF4B (kinesin family member 4B)
- KPNA2 (karyopherin subunit alpha 2)
- LMNB1 (lamin B1)
- LOXL1 (lysyl oxidase like 1)
- LRRC17 (leucine rich repeat containing 17)
- MAD2L1 (mitotic arrest deficient 2 like 1)
- MAOA (monoamine oxidase A)
- MAOB (monoamine oxidase B)
- MELK (maternal embryonic leucine zipper kinase)
- MFAP2 (microfibril associated protein 2)
- MMP14 (matrix metallopeptidase 14)
- NT5DC2 (5'-nucleotidase domain containing 2)
- OLFML2B (olfactomedin like 2B)
- PBK (PDZ binding kinase)
- PCK1 (phosphoenolpyruvate carboxykinase 1)
- PCOLCE (procollagen C-endopeptidase enhancer)
- PDE2A (phosphodiesterase 2A)
- PDK4 (pyruvate dehydrogenase kinase 4)
- PLIN1 (perilipin 1)
- PPP1R1A (protein phosphatase 1 regulatory inhibitor subunit 1A)
- PRC1 (protein regulator of cytokinesis 1)
- PTPRF (protein tyrosine phosphatase receptor type F)
- PTTG1 (PTTG1 regulator of sister chromatid separation, securin)
- PTTG2 (pituitary tumor-transforming 2)
- PTTG3P (pituitary tumor-transforming 3, pseudogene)
- RACGAP1 (Rac GTPase activating protein 1)
- RAI14 (retinoic acid induced 14)
- RARRES2 (retinoic acid receptor responder 2)
- RFC4 (replication factor C subunit 4)
- RRM2 (ribonucleotide reductase regulatory subunit M2)
- S100B (S100 calcium binding protein B)
- SELENBP1 (selenium binding protein 1)
- SFRP1 (secreted frizzled related protein 1)
- SHOX2 (SHOX homeobox 2)
- SMC4 (structural maintenance of chromosomes 4)
- SNAI2 (snail family transcriptional repressor 2)
- SORBS1 (sorbin and SH3 domain containing 1)
- SPP1 (secreted phosphoprotein 1)
- TAGLN (transgelin)
- TIMP1 (TIMP metallopeptidase inhibitor 1)
- TM7SF2 (transmembrane 7 superfamily member 2)
- TOP2A (DNA topoisomerase II alpha)
- TPX2 (TPX2 microtubule nucleation factor)
- TST (thiosulfate sulfurtransferase)
- TTK (TTK protein kinase)
- TYMS (thymidylate synthetase)
- UBE2C (ubiquitin conjugating enzyme E2 C)
- VCAN (versican)
- ZBTB16 (zinc finger and BTB domain containing 16)
- ZIC1 (Zic family zinc finger 1)

Gene list: MFH and normal
